Organism: Homo sapiens
Source: Rat Genome Database disease ontology annotations
Evidence codes: EXP inferred from experiment; IAGP association of genotype and phenotype; ISS sequence or structural similarity

Genes annotated directly (19):
- DIAPH1 (diaphanous related formin 1): IAGP from ClinVar; IAGP from ClinVar PMID:25741868
- PNPO (pyridoxamine 5'-phosphate oxidase): IAGP from ClinVar PMID:19759001
- ATP1A2 (ATPase Na+/K+ transporting subunit alpha 2): IAGP PMID:12953268
- POLG (DNA polymerase gamma, catalytic subunit): IAGP from ClinVar PMID:14635118; IAGP from ClinVar PMID:28492532
- MOCS1 (molybdenum cofactor synthesis 1): IAGP from ClinVar PMID:25741868
- GLDC (glycine decarboxylase): IAGP from ClinVar PMID:28492532
- KCNQ3 (potassium voltage-gated channel subfamily Q member 3): IAGP from ClinVar PMID:14534157; IAGP from ClinVar PMID:16199547; IAGP from ClinVar PMID:16235065; 15 more
- PHGDH (phosphoglycerate dehydrogenase): IAGP from ClinVar PMID:14645240
- NSD1 (nuclear receptor binding SET domain protein 1): IAGP from ClinVar PMID:25741868
- PURA (purine rich element binding protein A): IAGP from ClinVar PMID:25741868
- DEPDC5 (DEP domain containing 5, GATOR1 subcomplex subunit): IAGP from ClinVar PMID:25741868
- KCNQ2 (potassium voltage-gated channel subfamily Q member 2): EXP from CTD PMID:19380078; IAGP from ClinVar; IAGP from ClinVar PMID:18625963; 2 more
- CSMD1 (CUB and Sushi multiple domains 1): IAGP from ClinVar PMID:25741868
- STXBP1 (syntaxin binding protein 1): IAGP from ClinVar PMID:21770924
- KANSL1 (KAT8 regulatory NSL complex subunit 1): IAGP from ClinVar PMID:25741868
- CACNA1F (calcium voltage-gated channel subunit alpha1 F): IAGP from ClinVar PMID:10900517
- SCN2A (sodium voltage-gated channel alpha subunit 2): IAGP from ClinVar; IAGP from ClinVar PMID:18414213; IAGP from ClinVar PMID:20371507; 2 more
- SLC35A2 (solute carrier family 35 member A2): IAGP from ClinVar PMID:25741868
- ALDH7A1 (aldehyde dehydrogenase 7 family member A1): IAGP from ClinVar PMID:16199547

Further genes annotated to more specific terms (2):
- ATP1A3 (ATPase Na+/K+ transporting subunit alpha 3)
- NEXMIF (neurite extension and migration factor)

Disease: benign neonatal seizures
A neonatal period electroclinical syndrome that is characterized by tonic-clonic seizures in newborns occurring within the first seven days of life and ceasing within the first 15 weeks of life and has material basis in autosomal dominant inheritance of voltage-gated potassium channels or a chromosomal inversion.
Identifier: DOID:14264
Synonyms: benign neonatal convulsion; benign neonatal convulsions; Benign Neonatal Epilepsies; benign neonatal epilepsy; Benign Neonatal-Infantile Epilepsies; Benign Neonatal-Infantile Epilepsy
Parent terms: is a neonatal period electroclinical syndrome; is a Infant, Newborn, Diseases
Child terms with annotated genes: Benign Familial Neonatal Seizures, 2 (2); Benign Neonatal Epilepsy, 1 (4)
